Phenotype: polytene chromosome interband
Species: Drosophila melanogaster
Database: FlyBase phenotype annotations (phenotypic class, or the anatomical structure affected)

Genes whose perturbation gives this phenotype (1):
- JIL-1 (JIL-1 kinase): JIL-1<z2> PMID:11371341
